Candidemia
Homo sapiens, Harmonizome dataset HuGE Navigator Gene-Phenotype Associations

Set type: phenotype
Association: gene-phenotype associations by automated GWAS curation
Measurement: genetic association by text-mining

Genes (9):
- TLR9 (toll like receptor 9)
- TIRAP (TIR domain containing adaptor protein)
- TLR4 (toll like receptor 4)
- TLR6 (toll like receptor 6)
- CLEC7A (C-type lectin domain containing 7A)
- TLR2 (toll like receptor 2)
- MYD88 (MYD88 innate immune signal transduction adaptor)
- TLR1 (toll like receptor 1)
- CARD9 (caspase recruitment domain family member 9)
